# GOBP_PHOSPHOLIPID_CATABOLIC_PROCESS

Organism: Mus musculus
Source: MSigDB 2026.2.Mm, GO biological process

phospholipid catabolic process

Members (57):
Abhd12, Abhd12b, Abhd16a, Abhd16b, Abhd6, Angptl3, Apoa2, Apoc1, Apoc2, Asah1, Enpp2, Enpp7, Etnppl, Gdpd1, Gdpd3, Gpcpd1, Idh1, Inpp5f, Ldlr, Lipc, Pemt, Pla2g10, Pla2g15, Pla2g1b, Pla2g2c,
Pla2g4a, Pla2g4b, Pla2g4c, Pla2g4d, Pla2g4e, Pla2g4f, Pla2g5, Pla2g6, Pla2g7, Plb1, Plcb1, Plcb3, Plcg1, Plcg2, Pld1, Pld2, Plpp6, Pnliprp2, Pnpla7, Pnpla8, Prdx6, Prdx6b, Prkcd, Psap, Scarb1,
Smpd1, Smpd2, Smpd3, Smpd4, Smpd5, Smpdl3b, Synj1

Exact source: GO:0009395
